PD011473
Homo sapiens, Probes & Drugs

Targets (4):
- MAPT (microtubule associated protein tau): biochemical pActivity 4.95
- KMT2A (lysine methyltransferase 2A): biochemical pActivity 4.5
- RORC (RAR related orphan receptor C): biochemical pActivity 4.55
- AMPC: biochemical pActivity 5.65
